# arteriosclerosis obliterans

Organism: Homo sapiens
Source: Alliance of Genome Resources disease annotations
Evidence codes: IEP expression pattern

Common occlusive arterial disease which is caused by ATHEROSCLEROSIS. It is characterized by lesions in the innermost layer (ARTERIAL INTIMA) of arteries including the AORTA and its branches to the extremities. Risk factors include smoking, HYPERLIPIDEMIA, and HYPERTENSION.

Associated genes (2):
- H19 (H19 imprinted maternally expressed transcript): marker, IEP PMID:31173326
- THPO (thrombopoietin): marker, IEP PMID:10822072

Identifier: DOID:5160
Parent terms: is a arteriosclerosis
